# regulation of RNA metabolic process

Organism: Canis lupus familiaris
Source: Gene Ontology annotations
Aspect: biological process
Further genes annotated only to more specific terms: 2642
Evidence codes: IEA electronic annotation

Any process that modulates the frequency, rate or extent of the chemical reactions and pathways involving RNA.

Genes annotated directly: involved in, IEA (7):
- RBM23 (RNA binding motif protein 23)
- RBM39 (RNA binding motif protein 39)
- NUCLEOLIN (nucleolin multifunctional protein)
- TUT1 (terminal uridylyl transferase 1, U6 snRNA-specific)
- SART3 (spliceosome associated factor 3, U4/U6 recycling protein)
- USP15 (ubiquitin specific peptidase 15)
- NOVA2 (NOVA alternative splicing regulator 2)

Identifier: GO:0051252
Synonyms: regulation of RNA metabolism
Parent terms: is a regulation of nucleobase-containing compound metabolic process; is a regulation of macromolecule metabolic process
Regulates: regulates RNA metabolic process
Child terms with annotated genes: regulation of mitochondrial RNA catabolic process (4); regulation of RNA stability (123); negative regulation of RNA metabolic process (905); positive regulation of RNA metabolic process (1188); regulation of rRNA catabolic process (1); regulation of mRNA metabolic process (209); regulation of tRNA metabolic process (3); regulation of rRNA processing (8); regulation of miRNA metabolic process (48); regulation of RNA biosynthetic process (2460)
